Organism: Rattus norvegicus
Source: Gene Ontology annotations
Aspect: biological process
Further genes annotated only to more specific terms: 326
Evidence codes: IBA biological aspect of ancestor; IEA electronic annotation; ISO sequence orthology; ISS sequence or structural similarity

Genes annotated directly (8):
- Mdfic (MyoD family inhibitor domain containing): involved in, IBA; IEA; ISO
- Stk11 (serine/threonine kinase 11): acts upstream of or within, ISO | involved in, IBA
- Dcdc2a (doublecortin domain containing 2a): involved in, ISS; IEA; ISO
- Snx3 (sorting nexin 3): involved in, ISS; ISO
- Gskip (GSK3B interacting protein): involved in, ISS; IBA; ISO
- Ankrd6 (ankyrin repeat domain 6): involved in, IBA
- Sfrp2 (secreted frizzled-related protein 2): involved in, IEA; ISO
- Mdfic2 (MyoD family inhibitor domain containing 2): involved in, IBA

Genes annotated directly: involved in, ISO (4):
Cmah, Itga3, Mdfi, Tmem237

Genes annotated directly: acts upstream of or within, ISO (8):
- Axin2 (axin 2)
- Dkk1
- Hnf1a (HNF1 homeobox A)
- Hnf1b (HNF1 homeobox B)
- Klf15 (KLF transcription factor 15)
- Lef1 (lymphoid enhancer binding factor 1)
- Plpp3 (phospholipid phosphatase 3)
- Vangl2 (VANGL planar cell polarity protein 2)

Shown not to apply (1):
- Dact2 (dishevelled-binding antagonist of beta-catenin 2): involved in, ISO

GO term: regulation of Wnt signaling pathway
Any process that modulates the frequency, rate or extent of the activity of the Wnt signal transduction pathway.
Identifier: GO:0030111
Synonyms: regulation of frizzled signaling pathway; regulation of frizzled signalling pathway; regulation of Wnt receptor signaling pathway; regulation of Wnt receptor signalling pathway; regulation of Wnt-activated signaling pathway
Parent terms: is a regulation of signal transduction
Regulates: regulates Wnt signaling pathway
Child terms with annotated genes: positive regulation of Wnt signaling pathway (158); negative regulation of Wnt signaling pathway (177); regulation of canonical Wnt signaling pathway (275); regulation of non-canonical Wnt signaling pathway (24)
